odontohypophosphatasia
Homo sapiens, GenCC gene-disease validity submissions

Identifier: MONDO:0016607

Genes (1):
- ALPL (alkaline phosphatase, biomineralization associated): supportive (autosomal dominant, Orphanet) PMID:10737975 PMID:17916236
